Gene list: Oral leukoplakia
Species: Homo sapiens
Database: Enrichr library Rare Diseases GeneRIF ARCHS4 Predictions
Set type: genes associated with a disease
Resource: https://www.ncbi.nlm.nih.gov/gene/about-generif

Genes (200):
SEPTIN9, MYOF, PPARD, IFFO2, CAPN1, ISY1-RAB43, CALR, CEBPB, SELENON, DNM2, ZC3H12A, SDC1, RHOC, RRBP1, ITPKC, DAPK3, KDM5C, PI4K2A, TMBIM1, SCAF1, LMNA, SQSTM1, U2AF2, RAB1B, FOSL2,
PLXND1, LASP1, PLAUR, ABCD1, NUCB1, AKT1, SZRD1, SACK1G, NACC1, SLC39A7, PIEZO1, CENPB, MGAT1, PTBP1, CAPNS1, TBC1D9B, EHD4, RAB5C, CHPF2, INF2, ATP13A3, EHD1, AP3D1, EIF4G1, ABCC1,
FAM120A, TTYH3, APH1A, ACTN4, ANAPC2, GRINA, GRN, PSMD3, PIM3, PLXNB2, MAN2B1, ZC3H7B, UPF1, ACTN1, INPPL1, SNX33, RPS6KA4, CLPTM1, ABL1, CD151, RARG, BCL3, PPIF, CNOT12, MYO9B,
GIPC1, PKM, GAA, ZDHHC5, NIPAL4, MYO1C, S100A11, PVR, SURF4, CTSZ, GANAB, CD81, GAK, ATXN7L3, CEP170B, NOP9, CYFIP1, RAD23B, TNIP1, TPM4, NECTIN2, PLEKHM2, NDST1, MINK1, LAMC1,
SRC, CHMP4B, MAP3K6, WDR1, NCOR2, GALNT2, GPR107, HDGF, ICAM1, TSPAN4, METRNL, TPD52L2, MMP14, PRKCSH, PERP, FURIN, AKT1S1, MYO1E, SLC27A4, TICAM1, SBNO2, SLC12A4, PHRF1, HELZ2, TRIM25,
TJP2, MICALL1, GATAD2A, OGFR, LAMP1, SHC1, CLUH, ARHGEF11, SLC4A2, SPSB1, RAB35, SQOR, UBE2Z, LRP10, ADAM9, ITGB5, P4HB, FLII, JUP, PFKFB3, BCL9L, MSC, RNF19B, NAGLU, ERF,
CAPN2, IER3, CARM1, CRTAP, YKT6, ADAM15, CLCN7, TFE3, FLNA, CLTB, EIF3B, SDF4, PLCB3, MGAT4B, MAPKAPK2, SPHK1, MOGS, LRRC59, BLTP2, NIBAN2, PNPLA6, DLST, TRIP10, NFKB2, PXDC1,
B4GALT5, PTPA, ANKRD52, IRAK1, SNX9, KLF16, HDLBP, MYH9, MAFG, SUPT6H, CTNNA1, TAOK2, PTPN1, INTS1, NELFB, NFE2L1, CDC42BPB, SEC61A1, TMEM63B, TMEM127, TRAF7, TLN1, GNB2, SMG5, HNRNPUL1
